# Neuroblastoma

Organism: Homo sapiens
Source: PanelApp Australia gene panels (green: diagnostic grade; amber: borderline; red: low evidence)

This panel contains genes associated with neuroblastoma. Further information on the testing criteria for neuroblastoma can be found at eviQ: https://www.eviq.org.au/cancer-genetics/paediatric/genetic-testing-using-cancer-gene-panels/3734-neuroblastoma-panel-testing Only ‘Green’ genes should be tested and analysed for clinical testing, as they have sufficient peer-reviewed published evidence of association with neuroblastoma and are clinically actionable for diagnostic and/or predictive genetic testing. Ensure testing includes copy number variant (CNV) analysis, as CNVs contribute to a clinically significant proportion of pathogenic variants associated with familial risk of cancer. This panel has been compared against the Genomics England PanelApp and aligned with any assessments by ClinGen. This panel has been developed under the guidance of experts in cancer genetics (Dr Helen Mar Fan and Dr Nicola Poplawski).

Genes on the panel (3):
- ALK (ALK receptor tyrosine kinase): green, (monoallelic; Neuroblastoma, MONDO:0005072; Neuroblastoma susceptibility to 3, MONDO:0013083)
- PHOX2B (paired like homeobox 2B): green, (monoallelic; Neuroblastoma, MONDO:0005072; Neuroblastoma susceptibility to 2, MONDO:0700041)
- SMARCA4 (SWI/SNF related BAF chromatin remodeling complex subunit ATPase 4): amber, (monoallelic; Neuroblastoma, MONDO:0005072; Rhabdoid tumor predisposition syndrome 2, MONDO:0013224)

Parent terms: is a Cancer Predisposition
